Set: receptors, tumor necrosis factor
Species: Homo sapiens
Database: Harmonizome dataset GAD Gene-Disease Associations
Description: disease cluster belonging to disease group cardiovascular (Genetic Association Database)
Set type: disease
Association: gene-disease associations curated from genetic association studies
Measurement: genetic association by data aggregation from genome-wide association and other genetic association studies

Genes (9):
- AGMO (alkylglycerol monooxygenase)
- CTIF (cap binding complex dependent translation initiation factor)
- CYFIP2 (cytoplasmic FMR1 interacting protein 2)
- NMUR2 (neuromedin U receptor 2)
- PCDH10 (protocadherin 10)
- PLAC9 (placenta associated 9)
- PRKN (parkin RBR E3 ubiquitin protein ligase)
- RBL2 (RB transcriptional corepressor like 2)
- TRRAP (transformation/transcription domain associated protein)
